Organism: Homo sapiens
Source: Harmonizome dataset GAD Gene-Disease Associations
Set type: disease
Association: gene-disease associations curated from genetic association studies
Measurement: genetic association by data aggregation from genome-wide association and other genetic association studies

Genes (25):
- ATM (ATM serine/threonine kinase)
- BRCA1 (BRCA1 DNA repair associated)
- BRCA2 (BRCA2 DNA repair associated)
- CYP2C19 (cytochrome P450 family 2 subfamily C member 19)
- CYP2D6 (cytochrome P450 family 2 subfamily D member 6 (gene/pseudogene))
- CYP2E1 (cytochrome P450 family 2 subfamily E member 1)
- EPHX1 (epoxide hydrolase 1)
- ERCC1 (ERCC excision repair 1, endonuclease non-catalytic subunit)
- ERCC2 (ERCC excision repair 2, TFIIH core complex helicase subunit)
- ESR2 (estrogen receptor 2)
- IGF1 (insulin like growth factor 1)
- LIG1 (DNA ligase 1)
- LIG4 (DNA ligase 4)
- MAT2A (methionine adenosyltransferase 2A)
- MDM2 (MDM2 proto-oncogene)
- MLH1 (mutL homolog 1)
- NQO1 (NAD(P)H quinone dehydrogenase 1)
- PALB2 (partner and localizer of BRCA2)
- RAD51 (RAD51 recombinase)
- RAD52 (RAD52 DNA repair protein)
- TP53 (tumor protein p53)
- TYMS (thymidylate synthetase)
- XRCC2 (X-ray repair cross complementing 2)
- XRCC4 (X-ray repair cross complementing 4)
- XRCC6 (X-ray repair cross complementing 6)

Gene set: breast neoplasms;
